Organism: Homo sapiens
Source: Harmonizome dataset DGIdb Drug Targets 2026
Set type: drug
Association: protein-drug associations by data aggregation and curation
Measurement: association by data aggregation

Genes (39):
TARP USP9Y AMH CAV1 LCAT H2AX AQP9 TNFRSF11B CGA UGT1A5 CHAT SOAT1 DBH SLCO1A2 MYO9B APOA1 NPPC CXCL10 AKR1C3 HNF4A FAS CYP2B6 GALR1 TGFB1 OXTR
CYP3A5 TDP1 BAX NOS1 RXRA RORC ESR1 NR3C1 CYP3A4 AR CYP2C19 VDR CYP1A2 CYP2D6

Gene list: TESTOSTERONE
An androstanoid having 17beta-hydroxy and 3-oxo groups, together with unsaturation at C-4-C-5.. (Chemical Entities of Biological Interest Ontology, CHEBI_17347)
Link: https://dgidb.org/results?searchType=drug&searchTerms=TESTOSTERONE
